# positive regulation of glycogen biosynthetic process

Organism: Homo sapiens
Source: Gene Ontology annotations
Aspect: biological process
Evidence codes: IBA biological aspect of ancestor; IDA direct assay; IEA electronic annotation; IMP mutant phenotype; ISS sequence or structural similarity; NAS non-traceable author statement

Any process that activates or increases the frequency, rate or extent of the chemical reactions and pathways resulting in the formation of glycogen.

Genes annotated directly (16):
- AKT1 (AKT serine/threonine kinase 1): involved in, IMP (occurs in skeletal muscle myoblast) PMID:16814735; NAS PMID:17925406
- AKT2 (AKT serine/threonine kinase 2): involved in, IMP PMID:16814735
- DYRK2 (dual specificity tyrosine phosphorylation regulated kinase 2): involved in, IDA PMID:11311121
- EPM2AIP1 (EPM2A interacting protein 1): involved in, IBA
- GCK (glucokinase): involved in, IMP PMID:8878425
- IGF1 (insulin like growth factor 1): involved in, IDA PMID:21076856
- IGF2 (insulin like growth factor 2): acts upstream of, ISS
- INS (insulin): involved in, IDA PMID:17925406
- INSR (insulin receptor): involved in, IDA PMID:17925406
- IRS1 (insulin receptor substrate 1): involved in, IMP PMID:16814735; NAS PMID:17925406
- IRS2 (insulin receptor substrate 2): involved in, IMP PMID:16814735; NAS PMID:17925406
- PPP1CA (protein phosphatase 1 catalytic subunit alpha): involved in, IEA
- PPP1R3B (protein phosphatase 1 regulatory subunit 3B): involved in, IEA
- PPP1R3E (protein phosphatase 1 regulatory subunit 3E): involved in, ISS PMID:15752363
- PTH (parathyroid hormone): involved in, IDA PMID:21076856
- SORBS1 (sorbin and SH3 domain containing 1): involved in, ISS PMID:11001060

Identifier: GO:0045725
Synonyms: positive regulation of glycogen anabolism; positive regulation of glycogen biosynthesis; positive regulation of glycogen formation; positive regulation of glycogen synthesis; up regulation of glycogen biosynthetic process; up-regulation of glycogen biosynthetic process
Parent terms: is a regulation of glycogen biosynthetic process; is a positive regulation of macromolecule biosynthetic process; is a positive regulation of glycogen metabolic process
Regulates: positively regulates glycogen biosynthetic process
